# eye specific

Organism: Homo sapiens
Source: miEAA, isomiRdb Tissue specific mature

microRNAs (2):
hsa-miR-373-5p hsa-miR-675-3p
